Talipes equinovarus (part 1 of 2)
Homo sapiens, Human Phenotype Ontology gene annotations

Talipes equinovarus (also called clubfoot) typically has four main components: inversion and adduction of the forefoot; inversion of the heel and hindfoot; equinus (limitation of extension) of the ankle and subtalar joint; and internal rotation of the leg.

Identifier: HP:0001762
Synonyms: Club feet; Club foot; Clubbing of feet; Clubfeet; Clubfoot; Equinovarus
Parent terms: is a Talipes
Child terms with annotated genes: Bilateral talipes equinovarus (52); Talipes cavus equinovarus (5)

Genes with this phenotype in their diseases (389):
- ACBD6: neurodevelopmental disorder with progressive movement abnormalities (OMIM:620785, 1/45)
- ACTA1 (actin alpha 1, skeletal muscle): Severe congenital nemaline myopathy (ORPHA:171430, occasional); Congenital fiber-type disproportion myopathy (ORPHA:2020, occasional)
- ADAMTS15: arthrogryposis, distal, type 12 (OMIM:620545, 1/5)
- ADAT3: Intellectual disability-strabismus syndrome (ORPHA:363528, occasional)
- ADGRG6: lethal congenital contracture syndrome 9 (OMIM:616503, 3/4)
- AHDC1: AHDC1-related intellectual disability - obstructive sleep apnea - mild dysmorphism syndrome (OMIM:615829, 1/7)
- ALDH18A1: Autosomal dominant cutis laxa (ORPHA:90348, very rare); ALDH18A1-related de Barsy syndrome (OMIM:219150); cutis laxa, autosomal dominant 3 (OMIM:616603, 3/8)
- ALDH1A2: diaphragmatic hernia 4, with cardiovascular defects (OMIM:620025, 1/3)
- ALG12: ALG12-CDG (ORPHA:79324, occasional); ALG12-congenital disorder of glycosylation (OMIM:607143, 1/1)
- ALG14: myopathy, epilepsy, and progressive cerebral atrophy (OMIM:619036, 1/5)
- ALG3: ALG3-congenital disorder of glycosylation (OMIM:601110)
- ALG8: ALG8-CDG (ORPHA:79325, occasional); ALG8-congenital disorder of glycosylation (OMIM:608104, 1/3)
- ALG9: ALG9-CDG (ORPHA:79328, occasional)
- ALPK3: cardiomyopathy, familial hypertrophic 27 (OMIM:618052, 1/1)
- AMER1: osteopathia striata with cranial sclerosis (OMIM:300373)
- AMMECR1: midface hypoplasia, hearing impairment, elliptocytosis, and nephrocalcinosis (OMIM:300990, 1/1)
- ANK1: 8p11.2 deletion syndrome (ORPHA:251066, occasional)
- AP4B1: hereditary spastic paraplegia 47 (OMIM:614066, occasional)
- AP4E1: hereditary spastic paraplegia 51 (OMIM:613744)
- AP4M1: hereditary spastic paraplegia 50 (OMIM:612936, 2/5)
- AP4S1: hereditary spastic paraplegia 52 (OMIM:614067)
- APC2: Sotos syndrome (ORPHA:821, very rare)
- ARHGAP31: Adams-Oliver syndrome 1 (OMIM:100300)
- ARID2: Coffin-Siris syndrome 6 (OMIM:617808, 1/1)
- ARL6 (ARF like GTPase 6): Bardet-Biedl syndrome (ORPHA:110, occasional)
- ARSI: Autosomal recessive spastic paraplegia type 66 (ORPHA:401815, frequent)
- ARVCF: 22q11.2 deletion syndrome (ORPHA:567, occasional)
- ATAD1: hyperekplexia 4 (OMIM:618011)
- ATP6V0A2 (ATPase H+ transporting V0 subunit a2): wrinkly skin syndrome (OMIM:278250)
- ATP6V1A: autosomal recessive cutis laxa type 2D (OMIM:617403, 1/3)
- ATP6V1E1: autosomal recessive cutis laxa type 2C (OMIM:617402)
- ATRX (ATRX chromatin remodeler): X-linked alpha-thalassemia-intellectual disability syndrome (ORPHA:847, frequent); intellectual disability-hypotonic facies syndrome, X-linked, 1 (OMIM:309580); alpha-thalassemia/impaired intellectual development syndrome, X-linked (OMIM:301040)
- B3GALT6: spondyloepimetaphyseal dysplasia with joint laxity, type 1, with or without fractures (OMIM:271640, 2/7); B3GALT6-related spondylodysplastic Ehlers-Danlos syndrome (ORPHA:536467, frequent); Ehlers-Danlos syndrome, spondylodysplastic type, 2 (OMIM:615349, 2/4)
- B3GAT3: Larsen-like syndrome, B3GAT3 type (OMIM:245600)
- B4GALT7: Ehlers-Danlos syndrome, spondylodysplastic type, 1 (OMIM:130070, occasional)
- B9D1 (B9 domain containing 1): Meckel syndrome, type 9 (OMIM:614209, 1/1)
- BAP1: Kury-Isidor syndrome (OMIM:619762, 1/11)
- BBIP1 (BBSome interacting protein 1): Bardet-Biedl syndrome (ORPHA:110, occasional)
- BBS1 (Bardet-Biedl syndrome 1): Bardet-Biedl syndrome (ORPHA:110, occasional)
- BBS10: Bardet-Biedl syndrome (ORPHA:110, occasional)
- BBS12: Bardet-Biedl syndrome (ORPHA:110, occasional)
- BBS2: Bardet-Biedl syndrome (ORPHA:110, occasional)
- BBS4 (Bardet-Biedl syndrome 4): Bardet-Biedl syndrome (ORPHA:110, occasional)
- BBS5: Bardet-Biedl syndrome (ORPHA:110, occasional)
- BBS7: Bardet-Biedl syndrome (ORPHA:110, occasional)
- BBS9: Bardet-Biedl syndrome (ORPHA:110, occasional)
- BCOR (BCL6 corepressor): microphthalmia, syndromic 2 (OMIM:300166, occasional)
- BICD2: autosomal dominant childhood-onset proximal spinal muscular atrophy with contractures (OMIM:615290); spinal muscular atrophy, lower extremity-predominant, 2b, prenatal onset, autosomal dominant (OMIM:618291, 2/2)
- BIN1: myopathy, centronuclear, 2 (OMIM:255200, occasional); Autosomal recessive centronuclear myopathy (ORPHA:169186, occasional)
- BLTP1 (bridge-like lipid transfer protein family member 1): Alkuraya-Kucinskas syndrome (OMIM:617822, 1/1)
- BMPER: diaphanospondylodysostosis (OMIM:608022, 1/3)
- BMPR1B: Brachydactyly type A1 (ORPHA:93388, occasional); acromesomelic dysplasia 3 (OMIM:609441)
- C12orf57: temtamy syndrome (OMIM:218340)
- CACNA1C: neurodevelopmental disorder with hypotonia, language delay, and skeletal defects with or without seizures (OMIM:620029, 1/1)
- CANT1: Desbuquois dysplasia 1 (OMIM:251450)
- CC2D2A (coiled-coil and C2 domain containing 2A): Meckel syndrome 6 (OMIM:612284, 7/7)
- CCBE1: Hennekam lymphangiectasia-lymphedema syndrome 1 (OMIM:235510)
- CCDC47: trichohepatoneurodevelopmental syndrome (OMIM:618268, 3/4)
- CCN2: kyphomelic dysplasia (OMIM:211350)
- CEP19: Bardet-Biedl syndrome (ORPHA:110, occasional)
- CEP290: Bardet-Biedl syndrome (ORPHA:110, occasional)
- CEP55: multinucleated neurons-anhydramnios-renal dysplasia-cerebellar hypoplasia-hydranencephaly syndrome (OMIM:236500, 3/3)
- CFAP418: Bardet-Biedl syndrome (ORPHA:110, occasional)
- CHMP1A: pontocerebellar hypoplasia type 8 (OMIM:614961, 1/6)
- CHN1: Duane retraction syndrome (ORPHA:233, occasional)
- CHRM3: Prune belly syndrome (ORPHA:2970, occasional); prune belly syndrome (OMIM:100100)
- CHRNG (cholinergic receptor nicotinic gamma subunit): autosomal recessive multiple pterygium syndrome (OMIM:265000)
- CHST14: Musculocontractural Ehlers-Danlos syndrome (ORPHA:2953, frequent); Ehlers-Danlos syndrome, musculocontractural type 1 (OMIM:601776)
- CHST3: spondyloepiphyseal dysplasia with congenital joint dislocations (OMIM:143095, 6/6); Larsen-like syndrome, B3GAT3 type (OMIM:245600)
- COASY (Coenzyme A synthase): pontocerebellar hypoplasia, type 12 (OMIM:618266, 1/4)
- COG1 (component of oligomeric golgi complex 1): COG1-congenital disorder of glycosylation (OMIM:611209, 1/2); COG1-CDG (ORPHA:263508, frequent)
- COG4: microcephalic osteodysplastic dysplasia, Saul-Wilson type (OMIM:618150, 10/14); Microcephalic osteodysplastic dysplasia, Saul-Wilson type (ORPHA:85172, very frequent)
- COL12A1: Myopathic Ehlers-Danlos syndrome (ORPHA:536516, occasional)
- COL13A1: Synaptic congenital myasthenic syndrome (ORPHA:98915, very rare)
- COL1A1: Classical Ehlers-Danlos syndrome (ORPHA:287, occasional)
- COL1A2: Ehlers-Danlos syndrome, arthrochalasia type, 2 (OMIM:617821, very rare)
- COL2A1: spondyloepiphyseal dysplasia congenita (OMIM:183900, 8/93)
- COL3A1: Vascular Ehlers-Danlos syndrome (ORPHA:286, frequent); polymicrogyria with or without vascular-type Ehlers-Danlos syndrome (OMIM:618343); autosomal dominant Ehlers-Danlos syndrome, vascular type (OMIM:130050)
- COL5A1: Classical Ehlers-Danlos syndrome (ORPHA:287, occasional)
- COL5A2: Classical Ehlers-Danlos syndrome (ORPHA:287, occasional); Ehlers-Danlos syndrome, classic type, 2 (OMIM:130010, very rare)
- COL6A1 (collagen type VI alpha 1 chain): Ullrich congenital muscular dystrophy 1A (OMIM:254090)
- COLQ: Synaptic congenital myasthenic syndrome (ORPHA:98915, very rare)
- COMT: 22q11.2 deletion syndrome (ORPHA:567, occasional)
- COPZ1 (coat protein complex I subunit zeta 1): severe congenital neutropenia 12 (OMIM:621439, 1/1)
- CPLX1: Wolf-Hirschhorn syndrome (ORPHA:280, frequent); Wolf-Hirschhorn syndrome (OMIM:194190, frequent)
- CREBBP: Rubinstein-Taybi syndrome due to CREBBP mutations (OMIM:180849, 1/6)
- CRIPT: Rothmund-Thomson syndrome type 3 (OMIM:615789, 2/2)
- CRLF1: Cold-induced sweating syndrome 1 (OMIM:272430)
- CTBP1: Wolf-Hirschhorn syndrome (ORPHA:280, frequent); Wolf-Hirschhorn syndrome (OMIM:194190, frequent)
- CTCF: CTCF-related neurodevelopmental disorder (OMIM:615502, 1/46)
- CTDP1: congenital cataracts-facial dysmorphism-neuropathy syndrome (OMIM:604168)
- CTH: Cystathioninuria (ORPHA:212, occasional)
- DCHS1: van Maldergem syndrome 1 (OMIM:601390); Cerebrofacioarticular syndrome (ORPHA:314679, occasional)
- DES: neurogenic scapuloperoneal syndrome Kaeser type (OMIM:181400)
- DHX16: neuromuscular disease and ocular or auditory anomalies with or without seizures (OMIM:618733, 1/4)
- DONSON: Meier-Gorlin syndrome 10 (OMIM:621528, 2/3); microcephaly-micromelia syndrome (OMIM:251230)
- DPYS (dihydropyrimidinase): dihydropyrimidinuria (OMIM:222748)
- DRG1: Tan-Almurshedi syndrome (OMIM:620641, 3/4)
- DSE (dermatan sulfate epimerase): Musculocontractural Ehlers-Danlos syndrome (ORPHA:2953, frequent); Ehlers-Danlos syndrome, musculocontractural type 2 (OMIM:615539)
- DST: congenital myopathy 29 (OMIM:621510, 1/6); hereditary sensory and autonomic neuropathy type 6 (OMIM:614653, 1/3)
- DYM: Dyggve-Melchior-Clausen disease (OMIM:223800, 1/15)
- DYNC2H1: asphyxiating thoracic dystrophy 3 (OMIM:613091, occasional)
- EBP: X-linked dominant chondrodysplasia punctata (ORPHA:35173, occasional)
- ECEL1: distal arthrogryposis type 5D (OMIM:615065, occasional)
- EDEM3: congenital disorder of glycosylation, type 2v (OMIM:619493, 1/12)
- EEF1A2: autosomal dominant intellectual developmental disorder 38 (OMIM:616393, 1/2)
- EEFSEC: neurodevelopmental disorder with progressive spasticity and brain abnormalities (OMIM:621102, 2/9)
- EHMT1: Kleefstra syndrome 1 (OMIM:610253, 5/125)
- EIF2S3: MEHMO syndrome (ORPHA:85282, frequent)
- EIF4A3: Richieri Costa-Pereira syndrome (ORPHA:3102, very frequent); Richieri Costa-Pereira syndrome (OMIM:268305, 52/53)
- ELN: Autosomal dominant cutis laxa (ORPHA:90348, very rare)
- ENTPD1: hereditary spastic paraplegia 64 (OMIM:615683, occasional)
- EP300: Rubinstein-Taybi syndrome due to CREBBP mutations (OMIM:180849, 1/6)
- EPG5: neurodevelopmental disorder with parkinsonism or other movement abnormalities (OMIM:621506, 1/5)
- ERBB2: visceral neuropathy, familial, 2, autosomal recessive (OMIM:619465, 2/2)
- ERCC5: cerebrooculofacioskeletal syndrome 3 (OMIM:616570, 2/5)
- ERGIC1: arthrogryposis multiplex congenita 2, neurogenic type (OMIM:208100)
- ESAM: neurodevelopmental disorder with intracranial hemorrhage, seizures, and spasticity (OMIM:620371, 3/3)
- EVC: Ellis-van Creveld syndrome (OMIM:225500)
- EVC2: Ellis-van Creveld syndrome (OMIM:225500)
- EZH2 (enhancer of zeste 2 polycomb repressive complex 2 subunit): Weaver syndrome (OMIM:277590, 1/3); Weaver syndrome (ORPHA:3447, occasional)
- FAAP100: Fanconi anemia complementation group X (OMIM:621258, 1/3)
- FAT4: Cerebrofacioarticular syndrome (ORPHA:314679, occasional); van Maldergem syndrome 2 (OMIM:615546, 1/1)
- FBLN5: Autosomal dominant cutis laxa (ORPHA:90348, very rare)
- FBN2: congenital contractural arachnodactyly (OMIM:121050, 29/102)
- FBXO7: parkinsonian-pyramidal syndrome (OMIM:260300, 10/10); Parkinsonian-pyramidal syndrome (ORPHA:171695, frequent)
- FEM1B: neurodevelopmental disorder with behavioral, ear, and skeletal abnormalities (OMIM:621263, 2/5)
- FGD4: Charcot-Marie-Tooth disease type 4H (OMIM:609311, 4/6)
- FGFRL1: Wolf-Hirschhorn syndrome (OMIM:194190, frequent)
- FHL1: Uruguay faciocardiomusculoskeletal syndrome (OMIM:300280, 1/3)
- FIBP: Tall stature-intellectual disability-renal anomalies syndrome (ORPHA:500095, occasional)
- FILIP1: neuromuscular disorder, congenital, with dysmorphic facies (OMIM:620775, 2/6)
- FKBP10: Bruck syndrome 1 (OMIM:259450); Bruck syndrome (ORPHA:2771, frequent)
- FKBP14: Ehlers-Danlos syndrome, kyphoscoliotic type, 2 (OMIM:614557, occasional)
- FKTN: autosomal recessive limb-girdle muscular dystrophy type 2M (OMIM:611588, occasional)
- FLNA (filamin A): Melnick-Needles syndrome (OMIM:309350)
- FLNB: Atelosteogenesis type III (ORPHA:56305, frequent); spondylocarpotarsal synostosis syndrome (OMIM:272460); Spondylocarpotarsal synostosis (ORPHA:3275, frequent); 4 more
- FOXG1: FOXG1 disorder (OMIM:613454)
- FUZ: Caudal regression syndrome (ORPHA:3027, frequent)
- FXN: Friedreich ataxia (ORPHA:95, frequent)
- GAD1: developmental and epileptic encephalopathy 89 (OMIM:619124, 5/11)
- GAN: Giant axonal neuropathy (ORPHA:643, frequent); giant axonal neuropathy 1 (OMIM:256850)
- GBE1: glycogen storage disease due to glycogen branching enzyme deficiency (OMIM:232500, 1/2)
- GCH1: dystonia 5 (OMIM:128230); Autosomal dominant dopa-responsive dystonia (ORPHA:98808, frequent)
- GDAP1: Charcot-Marie-Tooth disease axonal type 2K (OMIM:607831); Autosomal recessive Charcot-Marie-Tooth disease with hoarseness (ORPHA:101097, frequent); Charcot-Marie-Tooth disease recessive intermediate A (OMIM:608340)
- GDF5: Brachydactyly type A1 (ORPHA:93388, occasional); multiple synostoses syndrome 2 (OMIM:610017, occasional); brachydactyly type C (OMIM:113100, occasional)
- GLE1: lethal arthrogryposis-anterior horn cell disease syndrome (OMIM:611890)
- GLI3: Isolated tibial hemimelia (ORPHA:93322, very frequent)
- GNPTAB: mucolipidosis type II (OMIM:252500); Mucolipidosis type II (ORPHA:576, occasional)
- GP1BB (glycoprotein Ib platelet subunit beta): 22q11.2 deletion syndrome (ORPHA:567, occasional)
- GPC3: Simpson-Golabi-Behmel syndrome (ORPHA:373, occasional); Simpson-Golabi-Behmel syndrome type 1 (OMIM:312870)
- GPC4: Simpson-Golabi-Behmel syndrome (ORPHA:373, occasional)
- GPX4: spondylometaphyseal dysplasia, Sedaghatian type (OMIM:250220)
- GRIA2: neurodevelopmental disorder with language impairment and behavioral abnormalities (OMIM:618917, 1/22)
- GSC: short stature-auditory canal atresia-mandibular hypoplasia-skeletal anomalies syndrome (OMIM:602471, 3/4)
- GTPBP2: Jaberi-Elahi syndrome (OMIM:617988, 2/2)
- GUSB: mucopolysaccharidosis type 7 (OMIM:253220, 9/26)
- GZF1 (GDNF inducible zinc finger protein 1): joint laxity, short stature, and myopia (OMIM:617662, 3/5)
- H1-4 (H1.4 linker histone, cluster member): Rahman syndrome (OMIM:617537, 1/5)
- HACD1: Congenital fiber-type disproportion myopathy (ORPHA:2020, occasional)
- HACE1: spastic paraplegia-severe developmental delay-epilepsy syndrome (OMIM:616756, 2/8)
- HBA1: Alpha-thalassemia-intellectual disability syndrome linked to chromosome 16 (ORPHA:98791, frequent)
- HBA2: Alpha-thalassemia-intellectual disability syndrome linked to chromosome 16 (ORPHA:98791, frequent)
- HIRA: 22q11.2 deletion syndrome (ORPHA:567, occasional)
- HK1: Charcot-Marie-Tooth disease type 4G (ORPHA:99953, frequent)
- HNRNPK: Neurodevelopmental disorder-craniofacial dysmorphism-cardiac defect-skeletal anomalies syndrome due to a point mutation (ORPHA:453504, occasional); Neurodevelopmental disorder-craniofacial dysmorphism-cardiac defect-skeletal anomalies syndrome due to 9q21.3 microdeletion (ORPHA:352665, occasional)
- HOXA13: hand-foot-genital syndrome (OMIM:140000, 2/2)
- HRAS: Costello syndrome (OMIM:218040)
- HSD17B4: d-bifunctional protein deficiency (OMIM:261515, 1/2); Perrault syndrome 1 (OMIM:233400)
- HSPB1: Autosomal dominant Charcot-Marie-Tooth disease type 2F (ORPHA:99940, very frequent)
- HSPG2: Dyssegmental dysplasia, Silverman-Handmaker type (ORPHA:1865, frequent); Schwartz-Jampel syndrome type 1 (OMIM:255800); Silverman-Handmaker type dyssegmental dysplasia (OMIM:224410, 1/2); 1 more
- HYLS1: hydrolethalus syndrome 1 (OMIM:236680, 27/56)
- IFIH1: Singleton-Merten syndrome 1 (OMIM:182250)
- IFT172: Bardet-Biedl syndrome (ORPHA:110, occasional)
- IFT27: Bardet-Biedl syndrome (ORPHA:110, occasional)
- IFT74: Bardet-Biedl syndrome (ORPHA:110, occasional)
- IGHMBP2: autosomal recessive distal spinal muscular atrophy 1 (OMIM:604320, 1/11); Charcot-Marie-Tooth disease axonal type 2S (OMIM:616155, occasional)
- IHH: Brachydactyly type A1 (ORPHA:93388, occasional)
- IL6ST: hyper-IgE recurrent infection syndrome 4A, autosomal dominant (OMIM:619752, 2/11)
- IMPDH2: Autosomal dominant dopa-responsive dystonia (ORPHA:98808, frequent)
- INPP4A: neurodevelopmental disorder with growth impairment, quadriparesis, and poor or absent speech (OMIM:621354, 1/1)
- IPO8: VISS syndrome (OMIM:619472, 3/16); Loeys-Dietz syndrome (ORPHA:60030, frequent)
- IRF6: Isolated cleft lip (ORPHA:199302, very rare); autosomal dominant popliteal pterygium syndrome (OMIM:119500)
- ITGA7: Congenital fiber-type disproportion myopathy (ORPHA:2020, occasional)
- ITGA8: renal hypodysplasia/aplasia 1 (OMIM:191830, 3/3)
- JMJD1C: 22q11.2 deletion syndrome (ORPHA:567, occasional)
- JPH1: Charcot-Marie-Tooth disease axonal type 2K (OMIM:607831)
- KAT6B: genitopatellar syndrome (OMIM:606170, 18/19); Genitopatellar syndrome (ORPHA:85201, frequent)
- KDM5C (lysine demethylase 5C): KDM5C-related syndromic X-linked intellectual disability (ORPHA:85279, occasional); intellectual developmental disorder, X-linked, syndromic, Claes-Jensen type (OMIM:300534)
- KIDINS220: ventriculomegaly and arthrogryposis (OMIM:619501, 1/3)
- KIF1A (kinesin family member 1A): intellectual disability, autosomal dominant 9 (OMIM:614255, occasional)
- KLHL40: Severe congenital nemaline myopathy (ORPHA:171430, occasional)
- KLHL41: Severe congenital nemaline myopathy (ORPHA:171430, occasional)
- KMT5B: intellectual developmental disorder, autosomal dominant 51 (OMIM:617788, 1/7)
- KY: myofibrillar myopathy 7 (OMIM:617114, 1/1); Kyphoscoliosis-lateral tongue atrophy-hereditary spastic paraplegia syndrome (ORPHA:496689, frequent)
- L1CAM: MASA syndrome (OMIM:303350)
- LAMA5 (laminin subunit alpha 5): bent bone dysplasia syndrome 2 (OMIM:620076, 3/3)
- LAMB2: Synaptic congenital myasthenic syndrome (ORPHA:98915, very rare)
